Organism: Homo sapiens
Source: miEAA, GO Annotations indirect mature

microRNAs (251):
hsa-let-7e-5p, hsa-miR-1-3p, hsa-miR-103a-3p, hsa-miR-106a-5p, hsa-miR-106b-5p, hsa-miR-107, hsa-miR-10a-5p, hsa-miR-10b-5p, hsa-miR-1185-5p, hsa-miR-124-3p, hsa-miR-1252-3p, hsa-miR-1255a, hsa-miR-1255b-5p, hsa-miR-1271-3p, hsa-miR-1275, hsa-miR-1279, hsa-miR-128-3p, hsa-miR-1283, hsa-miR-1285-3p, hsa-miR-1296-5p, hsa-miR-1298-5p, hsa-miR-140-5p, hsa-miR-141-3p, hsa-miR-142-3p, hsa-miR-149-5p,
hsa-miR-151a-3p, hsa-miR-16-5p, hsa-miR-17-5p, hsa-miR-181d-5p, hsa-miR-1825, hsa-miR-1827, hsa-miR-185-3p, hsa-miR-186-5p, hsa-miR-188-5p, hsa-miR-18a-3p, hsa-miR-18a-5p, hsa-miR-1909-5p, hsa-miR-1910-3p, hsa-miR-1914-5p, hsa-miR-1915-3p, hsa-miR-192-5p, hsa-miR-193a-3p, hsa-miR-193a-5p, hsa-miR-193b-3p, hsa-miR-196a-3p, hsa-miR-1976, hsa-miR-199a-3p, hsa-miR-199a-5p, hsa-miR-199b-5p, hsa-miR-19a-3p,
hsa-miR-200b-3p, hsa-miR-200c-3p, hsa-miR-20a-5p, hsa-miR-20b-5p, hsa-miR-215-5p, hsa-miR-218-5p, hsa-miR-221-3p, hsa-miR-2392, hsa-miR-24-3p, hsa-miR-2467-3p, hsa-miR-25-3p, hsa-miR-26b-5p, hsa-miR-296-5p, hsa-miR-29b-3p, hsa-miR-3074-5p, hsa-miR-30c-1-3p, hsa-miR-30c-2-3p, hsa-miR-3121-3p, hsa-miR-3125, hsa-miR-3151-5p, hsa-miR-3187-5p, hsa-miR-3199, hsa-miR-32-5p, hsa-miR-320a-3p, hsa-miR-324-5p,
hsa-miR-328-3p, hsa-miR-331-3p, hsa-miR-335-5p, hsa-miR-339-5p, hsa-miR-33b-3p, hsa-miR-346, hsa-miR-34a-5p, hsa-miR-3605-5p, hsa-miR-3613-3p, hsa-miR-3646, hsa-miR-3652, hsa-miR-365a-5p, hsa-miR-365b-5p, hsa-miR-3678-3p, hsa-miR-3679-5p, hsa-miR-371a-5p, hsa-miR-3909, hsa-miR-3916, hsa-miR-3934-3p, hsa-miR-3978, hsa-miR-4252, hsa-miR-4259, hsa-miR-4279, hsa-miR-4283, hsa-miR-4302,
hsa-miR-4310, hsa-miR-4320, hsa-miR-4326, hsa-miR-4430, hsa-miR-4437, hsa-miR-4447, hsa-miR-4472, hsa-miR-4474-3p, hsa-miR-4480, hsa-miR-4489, hsa-miR-4505, hsa-miR-4523, hsa-miR-4525, hsa-miR-4652-3p, hsa-miR-4662a-5p, hsa-miR-4665-5p, hsa-miR-4667-5p, hsa-miR-4668-5p, hsa-miR-4699-5p, hsa-miR-4700-5p, hsa-miR-4722-3p, hsa-miR-4723-5p, hsa-miR-4725-5p, hsa-miR-4726-3p, hsa-miR-4733-5p,
hsa-miR-4763-5p, hsa-miR-4778-5p, hsa-miR-4781-5p, hsa-miR-4786-5p, hsa-miR-4793-3p, hsa-miR-4796-3p, hsa-miR-4797-5p, hsa-miR-484, hsa-miR-486-3p, hsa-miR-491-5p, hsa-miR-495-3p, hsa-miR-498-5p, hsa-miR-5007-5p, hsa-miR-5010-5p, hsa-miR-505-3p, hsa-miR-508-5p, hsa-miR-5090, hsa-miR-515-3p, hsa-miR-5187-5p, hsa-miR-5189-5p, hsa-miR-5190, hsa-miR-519a-3p, hsa-miR-519b-3p, hsa-miR-519c-3p, hsa-miR-519d-3p,
hsa-miR-519e-3p, hsa-miR-520g-3p, hsa-miR-520h, hsa-miR-526b-3p, hsa-miR-548a-5p, hsa-miR-548ab, hsa-miR-548ad-5p, hsa-miR-548ae-5p, hsa-miR-548ak, hsa-miR-548am-5p, hsa-miR-548ap-5p, hsa-miR-548aq-5p, hsa-miR-548ar-5p, hsa-miR-548as-5p, hsa-miR-548au-5p, hsa-miR-548ay-5p, hsa-miR-548b-5p, hsa-miR-548bb-5p, hsa-miR-548c-3p, hsa-miR-548c-5p, hsa-miR-548d-5p, hsa-miR-548h-5p, hsa-miR-548i, hsa-miR-548j-5p, hsa-miR-548o-5p,
hsa-miR-548w, hsa-miR-548y, hsa-miR-550a-3-5p, hsa-miR-550a-5p, hsa-miR-552-3p, hsa-miR-5571-5p, hsa-miR-5586-3p, hsa-miR-5586-5p, hsa-miR-5587-5p, hsa-miR-559, hsa-miR-5688, hsa-miR-5692a, hsa-miR-5698, hsa-miR-574-3p, hsa-miR-5787, hsa-miR-601, hsa-miR-6083, hsa-miR-612, hsa-miR-6131, hsa-miR-615-3p, hsa-miR-619-5p, hsa-miR-625-5p, hsa-miR-637, hsa-miR-6501-3p, hsa-miR-6506-5p,
hsa-miR-6511a-5p, hsa-miR-6512-3p, hsa-miR-653-3p, hsa-miR-661, hsa-miR-664a-3p, hsa-miR-6720-5p, hsa-miR-6721-5p, hsa-miR-6727-3p, hsa-miR-6731-5p, hsa-miR-6742-5p, hsa-miR-6747-3p, hsa-miR-6764-5p, hsa-miR-6775-5p, hsa-miR-6778-3p, hsa-miR-6788-5p, hsa-miR-6796-5p, hsa-miR-6840-3p, hsa-miR-6842-3p, hsa-miR-6849-3p, hsa-miR-6852-3p, hsa-miR-6859-5p, hsa-miR-6860, hsa-miR-6870-3p, hsa-miR-6870-5p, hsa-miR-6871-5p,
hsa-miR-6878-5p, hsa-miR-6894-3p, hsa-miR-7111-5p, hsa-miR-7155-5p, hsa-miR-7157-5p, hsa-miR-744-5p, hsa-miR-759, hsa-miR-766-3p, hsa-miR-769-5p, hsa-miR-7703, hsa-miR-8052, hsa-miR-8078, hsa-miR-8085, hsa-miR-8089, hsa-miR-8485, hsa-miR-873-5p, hsa-miR-874-3p, hsa-miR-877-3p, hsa-miR-92a-1-5p, hsa-miR-92a-3p, hsa-miR-92b-3p, hsa-miR-93-5p, hsa-miR-939-3p, hsa-miR-941, hsa-miR-95-5p,
hsa-miR-96-5p

microRNA set: regulation of mitotic nuclear division (GO:0007088)
